# histone H4R3 methyltransferase activity

Organism: Canis lupus familiaris
Source: Gene Ontology annotations
Aspect: molecular function
Evidence codes: IEA electronic annotation

Catalysis of the reaction: S-adenosyl-L-methionine + (histone H4)-arginine (position 3) = S-adenosyl-L-homocysteine + (histone H4)-N-methyl-arginine (position 3). This reaction is the addition of a methyl group to the arginine residue at position 3 of histone H4, producing histone H4R3me.

Genes annotated directly: enables, IEA (4):
PRMT7 PRMT5 PRMT6 PRMT1

Identifier: GO:0044020
Synonyms: histone H4KR3 methylation; histone H4R3 arginine methylase activity; histone methylase activity (H4-R3 specific); histone methyltransferase activity (H4-R3 specific); histone-arginine N-methyltransferase activity (H4-R3 specific)
Parent terms: is a protein-arginine N-methyltransferase activity; is a histone H4 methyltransferase activity
